Organism: Homo sapiens
Source: Harmonizome dataset Pathway Commons Protein-Protein Interactions
Set type: interacting protein
Association: protein-protein associations from low-throughput or high-throughput protein-protein interaction data
Measurement: association by data aggregation

Genes (10):
APOA1, APOA2, APOA4, APOB, HNF1A, HNF4A, HSP90B1, MYC, PDIA4, TAF1

Set: MTTP
microsomal triglyceride transfer protein. MTP encodes the large subunit of the heterodimeric microsomal triglyceride transfer protein. Protein disulfide isomerase (PDI) completes the heterodimeric microsomal triglyceride transfer protein, which has been shown to play a central role in lipoprotein assembly. Mutations in MTP can cause abetalipoproteinemia. [provided by RefSeq, Jul 2008] (NCBI Entrez Gene Database, 4547)
Link: http://www.ncbi.nlm.nih.gov/gene/4547
